# indacaterol

Organism: Homo sapiens
Source: DrugCentral

Targets (4):
- ADRB1 (adrenoceptor beta 1): pKi 7.04; gpcr
- ADRB2 (adrenoceptor beta 2): agonist; mechanism of action; pKi 7.8; gpcr
- DRD2 (dopamine receptor D2): pIC50 4.6; gpcr
- DRD3 (dopamine receptor D3): pKi 5.98; gpcr
